TGFbR2 (transforming growth factor beta receptor 2)
Homo sapiens, KEA3, NetworKIN library

Content: substrates predicted by NetworKIN

Predicted substrates (312):
ABCB1, ABL2, ACTA2, ACVR1, ACVRL1, ADRA2A, ADRB2, AGTR1, AKT1, ALB, APBB1IP, APC, APP, AR, ARHGAP21, ATF2, ATF4, ATF7, AXIN1, BCL10, BCR, BLNK, BMPR2, BRAF, BRCA1,
BRCA2, BX276089.2, CAND1, CASP8, CAV1, CAV2, CCNB1, CCNB2, CCND1, CCR7, CD44, CDC25A, CDC25B, CDC25C, CDH1, CDKN1B, CDKN2A, CDKN2B, CEBPB, CHRM2, CITED1, CLASP1, COL1A2, COL3A1, CREB1,
CREBBP, CSK, CTNNA1, CTNNA3, CTNNB1, CTNND1, CUX1, DAB2, DCP1A, DCTN1, DKC1, DRD1, DRD3, DSG2, DSP, DVL2, DYNC1H1, DYNC1LI1, EDNRA, EEF2K, EGFR, EGR1, EIF2AK3, EIF2S1, EIF2S2,
EIF3A, EIF3B, EIF3C, EIF3D, EIF3G, EIF3J, EIF4B, EIF4EBP1, EIF5, ENAH, ENG, EP300, ERBB2, ERC1, ESR1, EWSR1, EXO1, F11R, F5, FAS, FBN1, FGA, FLI1, FOXG1, FOXO1,
FOXO3, FOXO4, FURIN, GAB2, GJA1, GLI1, GRB10, GRK5, HDAC1, HIVEP2, HNF1A, HNF4A, HRAS, HSP90AA1, HSP90B1, IGF1R, IGF2R, IKBKB, INCENP, INHA, INPPL1, INSR, IRS1, IRS2, ITGAV,
ITGB2, ITGB3, JAK2, JMJD1C, JUP, KDM6A, KIF20A, KMT2A, KRT8, KSR1, LEMD3, LLGL2, LMNA, LRP2, LUC7L, LYN, M6PR, MAP2K6, MAP3K2, MAP3K5, MAP3K7, MAPK14, MAPK7, MAPK8IP1, MAPK9,
MBD4, MCM2, MED1, MEN1, MFAP1, MFSD6, MLH1, MLLT1, MLXIPL, MMP2, MRE11, MSH2, MSH3, MSH6, MTOR, MYC, NCAM1, NCOR1, NCOR2, NEDD4L, NES, NFKBIA, NFKBIB, NGFR, NHERF1,
NOS3, NOTCH1, NRCAM, NUMB, NUP153, NUP188, NUP214, OPRM1, OSGEPL1, PACS1, PAK4, PARD3, PARD6A, PATJ, PDCD4, PDGFRB, PIK3R1, PIK3R2, PIP5K1C, PKP2, PLK1, PML, PMS2, POLDIP3, POLE3,
PPARA, PPM1A, PPP1R15A, PPP2R1A, PPP2R5A, PPP2R5C, PRICKLE1, PRKAR1A, PRKCD, PRKCI, PRKCZ, PRKDC, PSMA3, PTEN, PTGES3, PTH1R, PTPN1, PTPN12, PXN, RAB3B, RAF1, RANBP1, RANBP3, RAP1B, RARA,
RELA, RHOA, RICTOR, RIPK1, RIPK2, RNF11, RNF168, RNF20, RNF40, ROCK2, RPS14, RPS6, RPS6KB1, RPTOR, S1PR1, SDC2, SERBP1, SERPINA1, SETD2, SF3B2, SGO1, SH3KBP1, SHCBP1, SIN3A, SIRT1,
SMAD1, SMAD2, SMAD3, SMAD5, SMAD6, SMAD9, SNAI1, SNIP1, SNX1, SOX2, SP1, SPP1, SPTBN1, SPTBN4, SQSTM1, SRC, SRGAP1, SSR1, SSTR2, STAMBP, STK11, STRAP, STRIP1, STRN, STRN3,
SUB1, TAB1, TAB2, TAB3, TANK, TCF25, TCF7L2, TEAD1, TGFB1I1, TGFBR1, TGIF1, TJP1, TNFAIP3, TNIK, TOP2A, TP53, TRAF7, TRAP1, TRIM33, TSC1, TSC2, TTC3, TUBB3, UBE4B, VAV3,
VCL, VEGFC, VTN, WWP1, YWHAB, YWHAQ, YWHAZ, ZAP70, ZBTB17, ZEB1, ZEB2, ZFYVE16
